Organism: Homo sapiens
Source: GenCC gene-disease validity submissions

Genes (1):
- WNT5A (Wnt family member 5A): moderate (autosomal dominant, Ambry Genetics); moderate (autosomal dominant, Illumina) PMID:10021340 PMID:12839624; strong (autosomal dominant, Labcorp Genetics (formerly Invitae)) PMID:268648 PMID:12839624; definitive (autosomal dominant, G2P) PMID:5771504 PMID:19918918; 1 more

Disease: autosomal dominant Robinow syndrome 1
Identifier: MONDO:0024455
